# CTCF_A549_hg19_4 (part 1 of 2)

Organism: Homo sapiens
Source: Harmonizome dataset ENCODE Transcription Factor Binding Site Profiles
Set type: transcription factor binding site profile
Association: gene-transcription factor binding site profile associations by binding of transcription factor near transcription start site of gene in cell line
Measurement: transcription factor DNA-binding by ChIP-seq

Genes (3025):
A2ML1, AAA1, AAAS, AADAT, AAMDC, AARS2, ABCA1, ABCA15P, ABCA17P, ABCA2, ABCA3, ABCB10, ABCB8, ABCC5, ABCD4, ABHD14A, ABHD14A-ACY1, ABHD14B, ABHD17C, ABI1, ABLIM3, ABR, ABT1, ABTB2, ABTB3,
ACADVL, ACBD4, ACBD5, ACCS, ACE, ACHE, ACOT1, ACP2, ACSM1, ACSS2, ACTB, ACTR1A, ACTR1B, ACY1, ADAM12, ADAM15, ADAMTS16, ADAMTS17, ADAMTS7, ADAMTSL2, ADAMTSL5, ADAP1, ADAT1, ADCK5, ADCY4,
ADCY5, ADD2, ADGRB2, ADGRG2, ADIRF, ADISSP, ADNP, ADORA2B, ADPGK, ADPRS, ADRA1B, ADRA1D, ADRA2A, ADRA2B, ADRA2C, ADRM1, ADSL, ADSS1, AFF1, AFMID, AFTPH, AGBL3, AGFG1, AGO1, AGO2,
AHCY, AHCYL1, AHSA1, AHSG, AIPL1, AJM1, AJUBA, AKAP8L, AKR1B1, AKR1B15, AKR1C2, ALAD, ALCAM, ALDH1A2, ALDH7A1, ALG10, ALG10B, ALG1L1P, ALG3, ALG5, ALK, ALKAL2, ALKBH1, ALKBH2, ALKBH8,
ALOXE3, ALPL, AMZ1, ANKAR, ANKLE1, ANKMY1, ANKRD10, ANKRD13B, ANKRD17, ANKRD18A, ANKRD18DP, ANKRD2, ANKRD20A1, ANKRD20A11P, ANKRD20A2P, ANKRD20A3P, ANKRD20A4P, ANKRD20A5P, ANKRD20A8P, ANKRD31, ANKRD36, ANKRD36B, ANKRD39, ANKRD44, ANKRD46,
ANKRD52, ANKRD53, ANKRD6, ANKRD63, ANKS6, ANO3, ANO5, ANO6, ANP32B, ANTKMT, ANTXR1, ANXA2P2, ANXA2R, ANXA5, AOC2, AP1B1P1, AP2A2, AP3M2, AP4E1, AP5S1, APBA1, APBB2, API5, APMAP, APOA1,
APOA5, APOB, APOE, APOM, APOO, APP, AQP3, AQP7, AQP7P1, AQP7P3, AQR, ARAF, ARFGAP2, ARG2, ARHGAP22, ARHGAP27, ARHGAP29, ARHGDIA, ARHGEF12, ARHGEF16, ARHGEF17, ARHGEF40, ARID2, ARK2N, ARL15,
ARL2, ARL2-SNX15, ARL4A, ARL5C, ARL6IP1, ARL6IP6, ARL8B, ARMC12, ARMC5, ARMH3, ARPC3, ARRB2, ARRDC3, ARSI, ART4, ARTN, ASAP2, ASB6, ASB9P1, ASF1B, ASGR1, ASIC1, ASNSD1, ASTL, ATAD2B,
ATF1, ATF7IP, ATG101, ATG16L1, ATG16L2, ATL1, ATL2, ATL3, ATM, ATMIN, ATN1, ATOSB, ATP1B3, ATP5F1D, ATP5MC2, ATP5ME, ATP5MJ, ATP6V0CP3, ATP6V0D1, ATP6V1A, ATP6V1G2, ATP7A, ATP8B2, ATP8B3, ATR,
ATXN1, ATXN3, ATXN7L1, ATXN7L3B, AVPR1A, AXIN1, AZGP1P1, B3GALNT2, B3GAT2, B3GLCT, B4GALNT1, B4GALT4, BACC1, BAIAP2L1, BAMBI, BARX2, BASP1, BASP1-AS1, BATF2, BATF3, BAZ2A, BBS10, BBS5, BCAM, BCAS4,
BCL11B, BCL2L1, BCL6B, BCL7C, BCO2, BCR, BCRP2, BCS1L, BDH2, BECN1, BEND3, BEND6, BEST4, BHLHE40, BICD1, BICD2, BICDL3P, BIRC2, BIRC7, BIVM, BLTP2, BLVRB, BMP1, BNIP1, BNIP2,
BOD1, BOD1L1, BOLA3, BOLA3-DT, BOLL, BPTF, BRD8, BRF2, BTBD17, BTBD18, BTC, BTG1, BYSL, C11orf24, C12orf42, C12orf56, C12orf57, C15orf40, C16orf86, C19orf12, C1orf115, C1orf220, C1orf52, C1orf56, C1QBP,
C1QC, C1QL4, C1R, C1RL, C1RL-AS1, C1S, C20orf203, C2CD5, C3orf18, C3orf36, C3orf49, C4orf46, C6orf89, C8G, C9orf163, C9orf40, CA11, CA14, CA2, CAAP1, CAB39, CABLES2, CABP1, CACNA1S, CACNA2D1,
CACNB3, CACYBP, CADPS, CALB2, CALCB, CALHM5, CAMK2D, CAMLG, CAMTA2, CAPN1, CAPRIN2, CAPS2, CARINH, CARM1, CARMIL1, CARMIL2, CASKIN2, CASP10, CASP6, CASP7, CASP8, CATIP, CATSPERD, CATSPERG, CATSPERZ,
CAV1, CBL, CBLL1, CBLN2, CBX4, CBX6, CCBE1, CCDC107, CCDC110, CCDC124, CCDC142, CCDC144A, CCDC144BP, CCDC144CP, CCDC144NL, CCDC149, CCDC175, CCDC184, CCDC42, CCDC59, CCDC6, CCDC71L, CCDC73, CCDC80, CCDC83,
CCDC85A, CCDC85B, CCDC87, CCDC88C, CCDC90B, CCDC97, CCER1, CCL1, CCL27, CCN1, CCN2, CCPG1, CCR10, CCS, CD14, CD160, CD164, CD24, CD274, CD300LB, CD300LG, CD58, CD6, CD68, CD74,
CD80, CD8A, CDAN1, CDC14A, CDC14B, CDC20B, CDC25B, CDC37, CDC40, CDC42BPG, CDC42EP1, CDC42EP2, CDC42EP4, CDC42SE1, CDC50B, CDC73, CDH1, CDH22, CDH23, CDH24, CDHR2, CDIPT, CDK11A, CDK11B, CDK14,
CDK17, CDK2AP1, CDK3, CDK5RAP3, CDK9, CDKL4, CDON, CDRT15P3, CDS2, CEACAM1, CEACAM3, CEACAM5, CEACAM6, CEACAM8, CEBPA, CEBPB, CEBPD, CEBPE, CELF1, CELF5, CEMIP, CEMIP2, CENPB, CENPL, CENPN,
CENPO, CENPS, CENPS-CORT, CENPV, CEP104, CEP120, CEP135, CEP70, CEP85, CERCAM, CERS1, CES3, CFAP184, CFAP206, CFAP210, CFAP251, CFAP276, CFAP52, CFAP58, CFAP68, CFAP77, CFLAR-AS1, CGB1, CGB2, CGNL1,
CHCHD10, CHCHD5, CHCT1, CHD1L, CHD9, CHGB, CHP1, CHRFAM7A, CHRM1, CHRNA3, CHRNA7, CHRND, CHRNE, CHST13, CHST7, CIAO1, CIAO3, CIART, CIB1, CIB2, CILK1, CIMIP5, CISD3, CITED2, CITED4,
CIZ1, CKB, CLASP2, CLCN2, CLDN1, CLDN2, CLDN23, CLEC11A, CLEC12B, CLIP1, CLPB, CLTB, CLU, CLUL1, CMTM3, CNEP1R1, CNIH1, CNNM2, CNNM4, CNOT6L, CNPPD1, CNPY1, CNTFR, CNTNAP1, CNTNAP3,
CNTNAP3B, COG1, COG2, COG8, COIL, COL11A1, COL12A1, COL13A1, COL14A1, COL16A1, COL1A1, COL1A2, COL20A1, COL22A1, COL23A1, COL26A1, COL27A1, COL8A2, COL9A2, COLCA1, COMTD1, COPS5, COPZ1, CORIN, CORO1C,
CORO2A, COX14, COXFA4L2, COXFA4L3, CPED1, CPNE2, CPNE4, CPNE7, CPNE8, CPS1-IT1, CPSF1, CRABP2, CRACR2A, CRB2, CRBN, CREB3, CREB3L2, CREB5, CREG2, CRELD1, CREM, CRH, CRKL, CRLF3, CRY1,
CRYBB2P1, CRYZ, CSF3, CSH1, CSH2, CSHL1, CSK, CSMD3, CSNK1A1, CSNK1G1, CSNK2A2, CSPP1, CST9, CT45A1, CT45A2, CT45A3, CT45A5, CT45A6, CT62, CTAG1A, CTAG1B, CTBP2, CTCF, CTCFL, CTHRC1,
CTNNA3, CTSA, CTSO, CTXN1, CUX1, CXCL12, CXCL2, CXCL3, CXorf58, CYB561, CYB561D1, CYB5D1, CYC1, CYP1B1, CYP26A1, CYP27B1, CYP2A6, CYP46A1, CYP51A1, CYREN, CYRIB, CYS1, D2HGDH, DACT3, DAGLA,
DAPK2, DARS2, DBIL5P, DCAF17, DCAF5, DCC, DCTD, DCTN1, DCTN6, DCTPP1, DCXR, DDAH1, DDAH2, DDTL, DDX11L10, DDX11L2, DDX18, DDX23, DDX27, DDX46, DDX47, DEAF1, DECR1, DEF8, DEFB121,
DENND1C, DENND4B, DENND6B, DENR, DEPTOR, DESI2, DET1, DFFB, DGAT1, DHRS13, DHRS4, DHRS4-AS1, DHRS4L1, DHRS7, DHX34, DHX8, DIAPH1, DIP2B, DIPK1A, DIRAS2, DIRC3, DKK1, DLG4, DLK2, DLL4,
DLX2, DLX3, DMAC2, DMTN, DNAAF2, DNAAF3, DNAH7, DNAJB2, DNAJC11, DNAJC22, DNASE1, DNER, DNLZ, DNM1, DNM1P41, DNM2, DNMBP, DNMT3A, DNMT3B, DNPEP, DNPH1, DOC2GP, DOCK8, DOCK8-AS1, DOK2,
DOP1A, DPAGT1, DPH1, DPH7, DPP3, DPP8, DPP9, DPY19L1, DPYSL5, DRC12, DRC2, DRD1, DSEL, DSN1, DTD1, DTL, DTWD2, DTX4, DUSP11, DUSP13B, DUSP16, DUSP22, DUSP23, DUSP5, DUSP9,
DVL1, DYNC1LI2, DYNLL1, DYRK3, EARS2, ECE2, ECHDC2, ECI1, EDAR, EDN1, EEF2, EEF2K, EEIG2, EFCAB13, EFHD1, EFNA4, EFNB1, EFNB2, EGR1, EGR2, EHBP1L1, EHD1, EHD2, EHD3, EID2,
EID2B, EIF1, EIF1B, EIF2B4, EIF2D, EIF3C, EIF3F, EIF3G, EIF4A3, EIF5B, ELAPOR1, ELAVL3, ELF3, ELF5, ELFN2, ELK4, ELL, ELL2, ELMO3, ELMOD2, ELN, ELOA2, ELOF1, ELOVL2, ELOVL4,
ELOVL7, EML3, EMP2, ENC1, ENDOG, ENKD1, ENOPH1, ENOSF1, ENTREP2, EOGT, EOMES, EP400, EPB41L4A, EPB41L4A-AS1, EPB41L4B, EPC1, EPDR1, EPHA4, EPHA6, EPHB1, EPHB3, EPHB4, EPN2, EPO, EPOR,
EPPIN, EPPIN-WFDC6, ERBB3, ERCC4, ERCC5, ERLIN2, ERMN, ERMP1, ESAM, ESCO1, ESPN, ESRP1, ESRRA, ESS2, ESYT1, ETFDH, ETS2, EXD1, EXD3, EXOG, EXOSC6, EXOSC8, EXT2, EXTL3, F2R,
FAABTP, FADS1, FAF2, FAM106A, FAM106C, FAM131C, FAM133B, FAM156A, FAM162A, FAM167A, FAM167B, FAM171A1, FAM171A2, FAM177B, FAM194C, FAM201A, FAM215A, FAM216A, FAM220A, FAM224A, FAM224B, FAM225A, FAM225B, FAM226A, FAM226B,
FAM241B, FAM3C, FAM43A, FAM50B, FAM66A, FAM66B, FAM66C, FAM66D, FAM66E, FAM76A, FAM89B, FANCI, FARP1, FASTKD4, FAT4, FATE1, FBXL19-AS1, FBXO11, FBXO16, FBXO17, FBXO33, FBXO34, FBXO43, FBXO6, FBXO7,
FBXW5, FCHO2, FCHSD2, FDPS, FDX1, FDXACB1, FEM1A, FERMT3, FES, FFAR1, FGD6, FGF1, FGF18, FGF19, FGF8, FGFBP2, FGFBP3, FGFR1, FGFR4, FHIP2A, FHIP2B, FHOD3, FIBP, FIGLA, FIMP1,
FIS1, FITM2, FJX1, FKBP10, FKBP7, FLJ25758, FLJ33534, FLJ42627, FLJ45513, FLNA, FLNB, FLRT2, FLRT3, FLT3LG, FLVCR2, FMC1, FMNL3, FMO4, FNDC1, FNDC5, FNDC8, FNTB, FOXA1, FOXA2, FOXA3,
FOXD2, FOXQ1, FOXS1, FRA10AC1, FRG1, FRMD3, FRMD6-AS1, FRS2, FRS3, FST, FSTL4, FUCA1, FXN, FXR2, FXYD3, FXYD5, FXYD7, FYB2, FZD5, FZD8, G3BP1, GAA, GAB2, GABBR2, GABPB2,
GABRA5, GAD1, GADD45B, GADD45G, GALK1, GALNT13, GALNT14, GALNT16, GALNT4, GALT, GAPVD1, GAREM1, GASK1B, GATA3, GATAD1, GATAD2B, GBA1LP, GBX1, GCG, GCLC, GCLM, GDF1, GDF5, GDPD1, GDPD3,
GDPD5, GDPGP1, GEMIN4, GFER, GFI1B, GFM1, GFM2, GGA1, GGACT, GGT3P, GGT7, GGT8P, GGTA1P, GGTLC2, GH1, GH2, GHR, GHRLOS, GIMAP8, GINS4, GIPC3, GJC3, GJD3, GLCE, GLI1,
GLIPR1L1, GLIPR1L2, GLIS2, GLOD5, GLP2R, GLRA2, GLTP, GLTPD2, GMIP, GMPS, GNAI1, GNAS, GNAS-AS1, GNAT1, GNPDA1, GNPTAB, GOLT1A, GORASP2, GOSR1, GOT2, GP1BB, GPAT2, GPAT4, GPATCH4, GPER1,
GPN3, GPR108, GPR142, GPR156, GPR160, GPR3, GPR37L1, GPRASP2, GPRC5A, GPRC5B, GPRIN1, GPX8, GRAMD1C, GRB2, GRIN2A, GRIN2C, GRIN3B, GRK2, GRK5, GRM8, GRPR, GRWD1, GSE1, GSS, GSTA4,
GSTCD, GSTP1, GTF2H2, GTF2H2B, GTF2H2C, GTF2H2C_2, GTF2IRD2, GTF2IRD2B, GTPBP4, GTSE1, GTSE1-DT, GUCY2EP, GULP1, GUSBP1, GUSBP15, GUSBP2, GUSBP3, GUSBP4, GUSBP5, GYG1, GYS1, H1-10, H1-10-AS1, H1-2, H1-3,
H1-4, H2AC20, H2AC21, H2AC25, H2AZ2, H2BC21, H2BC26, H2BC5, H3-3A, H3P6, H4C12, H4C16, H6PD, HAO2, HAPLN1, HAPLN2, HAPLN3, HAS2, HAS3, HAUS7, HAX1, HBEGF, HBQ1, HCG25, HCN1,
HCN2, HCN3, HCRT, HCRTR1, HDAC10, HDAC5, HDAC7, HDDC3, HEBP2, HECTD1, HEPACAM2, HERC5, HERC6, HES1, HES3, HES4, HEXIM1, HEYL, HGFAC, HGSNAT, HIC1, HIF1AN, HINT3, HIPK3, HLCS,
HM13, HMCN1, HMGCR, HMGXB3, HNF1A-AS1, HNRNPDL, HNRNPLL, HNRNPUL1, HOMER3, HOOK2, HOXA10, HOXA10-HOXA9, HOXA5, HOXB5, HOXC10, HPCA, HPCAL1, HPD, HPX, HRK, HROB, HS1BP3, HS3ST3B1, HSD17B1, HSD17B10,
HSD17B14, HSD17B6, HSD3B7, HSPA2, HTR1A, HTR1E, HTR7, HYAL2, HYCC1, IBA57, ICA1L, ICAM1, IDE, IDH1, IDUA, IFFO1, IFNL2, IFNL3, IFT22, IFT38, IFT46, IGBP1, IGF1R, IGF2, IGFBP3,
IGFBP4, IGFBP5, IGFBP6, IGSF11, IGSF9, IL12A, IL19, IL1RAP, IL1RAPL2, IL20, IL27, IL27RA, IL6, IL6R, IMP3, INAVA, ING5, INHBE, INIP, INKA1, INPP1, INPP5A, INPP5E, INPP5K, INSL6,
INSRR, INSYN2B, INTS1, INTS12, INTS14, INTS15, INTS7, INTS8, IPO13, IPO9, IQGAP2, IRAG1-AS1, IRAK4, IRF9, IRGM, IRGQ, IRS1, ISCA2, ISCU, ISG20L2, ISLR2, ISY1, ISY1-RAB43, ITFG2, ITGA1,
ITGA10, ITGA3, ITGA4, ITGA9, ITGB3, ITLN2, ITM2C, ITPK1, ITPR2, IVNS1ABP, JADE1, JADE2, JADE3, JAG1, JAG2, JMJD8, JRK, JUP, KAT5, KATNBL1, KAZALD1, KBTBD13, KCNA2, KCNA7, KCNB1,
KCNC3, KCND2, KCNE1, KCNG3, KCNH1, KCNH4, KCNJ11, KCNJ6, KCNK15, KCNQ3, KCNT1, KCTD15, KCTD18, KCTD19, KCTD6, KDELR1, KDM3B, KDM7A, KHDC1, KHK, KHNYN, KIAA1549, KIAA1549L, KIAA1671, KIF14,
KIF20A, KIF26A, KIF26B, KIF27, KIFC2, KIRREL1, KIRREL3-AS3, KISS1R, KLC2, KLC3, KLHDC10, KLHDC2, KLHDC8B, KLHDC9, KLHL12, KLHL15, KLHL22, KLK10, KMO, KMT2D, KMT5B, KPTN, KRT36, KRT8P41, KRTAP5-10,
KRTAP5-5, KRTCAP2, LACTB2, LAMA3, LARP7, LCAT, LCOR, LCTL, LDAF1, LENEP, LETM2, LETMD1, LGI4, LGR6, LHFPL7, LIMD1, LIMK2, LIN7B, LINC00226, LINC00229, LINC00240, LINC00273, LINC00466, LINC00475, LINC00574,
LINC01011, LINC01547, LINC01600, LINC01621, LINC01963, LINC02210, LINC02716, LINC02875, LINC02908, LINGO1, LIX1, LKAAEAR1, LLGL2, LMBRD1, LMO1, LMOD3, LMTK2, LOC100128076, LOC100128164, LOC100128531, LOC100130950, LOC100130987, LOC100132111, LOC100132352, LOC100132356,
LOC100132741, LOC100133286, LOC100133920, LOC100192426, LOC100287042, LOC100288069, LOC100288181, LOC100288778, LOC100499194, LOC100505478, LOC100505549, LOC100505622, LOC100505658, LOC100505666, LOC100505978, LOC100506474, LOC100506746, LOC100507140, LOC100507373, LOC100507501, LOC100507577, LOC100507600, LOC100630918, LOC100652770, LOC113230,
LOC150776, LOC153684, LOC154761, LOC283194, LOC283335, LOC283731, LOC284009, LOC284080, LOC284632, LOC284837, LOC284950, LOC285847, LOC286190, LOC339593, LOC344967, LOC439994, LOC440028, LOC440117, LOC440600, LOC63930, LOC643542, LOC646938, LOC648691, LOC653486, LOC727710,
LOC727924, LOC728084, LOC729609, LOC730101, LOC730668, LOC91450, LONP1, LOX, LOXHD1, LPCAT3, LPCAT4, LPGAT1, LPIN3, LPXN, LRATD2, LRCH1, LRFN2, LRIG2, LRP10, LRP11, LRP4, LRRC10B, LRRC3, LRRC36, LRRC37A3,
LRRC3C, LRRC4C, LRRC59, LRRC71, LRRC8C, LRRC8C-DT, LRRK1, LRRN3, LSG1, LSM11, LSMEM1, LTB4R2, LTBP1, LTBP2, LUC7L2, LXN, LYN, LYNX1, LYRM9, LYSMD3, LYST, LZIC, LZTS2, MAF, MAFA,
MAFB, MAFG, MAFG-AS1, MAGIX, MAML2, MAN1A1, MAN2A1, MAN2A2, MAN2C1, MAP1LC3C, MAP2, MAP2K1, MAP2K7, MAP3K13, MAP3K15, MAP3K4, MAP3K5, MAP3K6, MAP4K2, MAP4K5, MAP7, MAPK14, MAPK1IP1L, MAPK8IP3, MAPK9,
MAPKBP1, MAPT, MARCHF2, MARCHF7, MARCHF9, MARCKS, MARCKSL1, MARF1, MARK2, MARVELD2, MAST1, MAT2A, MAT2B, MATCAP1, MATN2, MATN4, MB, MC3R, MC5R, MCIDAS, MCM10, MDM2, MDP1, MEAF6, MECOM,
MED11, MED13, MED20, MED23, MED4, MEF2D, MEG3, MEGF10, MEGF11, MEGF8, MELTF, MELTF-AS1, MERTK, MESP1, MESP2, MEST, MET, METAP1, METTL25, METTL25B, METTL5, METTL8, MEX3B, MGAT5B, MGC12916
